Organism: Caenorhabditis elegans
Source: Alliance of Genome Resources disease annotations
Evidence codes: IEA electronic annotation

Associated genes (1):
- glo-4: implicated via orthology, IEA based on RPGR (Hsa)

Disease: X-linked retinitis pigmentosa and sinorespiratory infections
A syndrome characterized by retinitis pigmentosa and recurrent respiratory infections with nasal ciliary abnormalities and hearing loss in some patients that has material basis in mutation in the RPGR gene on chromosome Xp11.4.
Identifier: DOID:0112124
Synonyms: primary ciliary dyskinesia-retinitis pigmentosa syndrome; RPSRDF; X-linked retinitis pigmentosa and sinorespiratory infections, with or without deafness
Parent terms: is a X-linked monogenic disease; is a retinitis pigmentosa; is a syndrome; is a Respiratory Tract Infections; is a Deafness
